Organism: Homo sapiens
Source: Harmonizome dataset Pathway Commons Protein-Protein Interactions
Set type: interacting protein
Association: protein-protein associations from low-throughput or high-throughput protein-protein interaction data
Measurement: association by data aggregation

Genes (2):
- OTX2 (orthodenticle homeobox 2)
- UBC (ubiquitin C)

Set: DMBX1
diencephalon/mesencephalon homeobox 1. This gene encodes a member of the bicoid sub-family of homeodomain-containing transcription factors. The encoded protein acts as a transcription factor and may play a role in brain and sensory organ development. Two transcript variants encoding distinct isoforms have been identified for this gene. [provided by RefSeq, Jul 2008] (NCBI Entrez Gene Database, 127343)
Link: http://www.ncbi.nlm.nih.gov/gene/127343
